Organism: Homo sapiens
Source: Harmonizome dataset GO Biological Process Annotations 2015
Set type: biological process

Genes (222):
DDX3X, BECN1, EXOSC4, PCBP2, IRF1, POLR3A, IFNA4, CCL19, SRC, DDX60, IFITM1, CYP1A1, SAMHD1, BCL2L11, NLRP3, PSMA2, TBX21, CRCP, STAT1, IFNAR1, TBK1, IFNGR1, GATA3, CCL8, TRIM56,
ILF3, IL12B, ADAR, FCN3, TRIM22, CDK6, KCNJ8, OAS2, DDIT4, BCL2L1, XCL1, IL23A, CD86, PML, IRF3, LAMTOR5, IFNA14, FAM111A, IFNA21, IL12A, IFNL1, IFI44, RPS15A, ISG20, HERC5,
BNIP3L, GPAM, POLR3H, PMAIP1, BCL3, STMN1, IFIT2, CLEC5A, ABCC9, CXCL12, LYST, ABCF3, DDX41, BTBD17, CCL11, RIGI, IFNL3, MX1, TPT1, GBP3, ENO1, GTF2F1, CFL1, URI1, CXCL10,
NPC2, FOXP3, IFNA10, LSM14A, ZNF175, HSPB1, IFIT5, ABCE1, TLR7, IFNW1, BANF1, RSAD2, TRIM5, XPR1, IFNA6, PLSCR1, F2RL1, IFNA2, MAVS, TNF, CGAS, UNC13D, OPRK1, IL6, APOBEC3G,
IVNS1ABP, SPACA3, LCN2, DNAJC3, TLR8, IFNK, IFI44L, HNRNPUL1, STAT2, IFITM3, APOBEC1, DICER1, POLR3K, IFNA7, MICA, APOBEC3H, IFI16, ATG7, BCL2, DHX36, IFNL2, RELA, PIM2, POLR3D, HYAL1,
MEF2C, TICAM1, CCT5, CXCR4, SLFN11, IKBKG, UNC93B1, HYAL2, IFNLR1, CD207, ODC1, AP1S1, DEFA3, IFIT1, FGR, IRAK3, ISG15, IFNB1, ZC3HAV1, CREBZF, PRF1, POLR3C, IFNA5, POLR3G, IRF9,
APOBEC3C, APOBEC3B, CD8A, OAS3, IFNAR2, IFITM2, PYCARD, BST2, HYAL3, CCL22, EXOSC5, YJU2B, IFNL4, NLRC5, EEF1G, DCLK1, CHUK, IFNG, CHRM2, IFNA17, CXCL9, POLR3B, IFNGR2, DMBT1, SPON2,
PRKRA, IFNE, APOBEC3F, IRF5, RNASEL, TRIM11, TLR3, CCL5, HMGA2, OASL, BNIP3, DDX1, DHX58, CARD9, IFNA8, ACTA2, DUOX2, ADARB1, BATF3, BAD, PVR, ELMOD2, HMGA1, MST1R, DDX21,
OAS1, TRIM25, STING1, ITCH, MX2, FADD, IL10RB, IFIT3, PTPRC, TNFSF4, APOB, CLU, IRF7, FOSL1, POLR3F, IFNA16, LILRB1, GBP1, CD40, EIF2AK2, IKBKB, IFIH1

Gene set: response to virus
Any process that results in a change in state or activity of a cell or an organism (in terms of movement, secretion, enzyme production, gene expression, etc.) as a result of a stimulus from a virus. (Gene Ontology, GO_0009615)
Link: http://amigo.geneontology.org/amigo/term/GO:0009615
